Organism: Homo sapiens
Source: Enrichr library PFOCR Pathways 2023
Set type: genes read from a pathway figure of a published paper
Resource: https://pfocr.wikipathways.org/

Genes (11):
- TRAF2 (TNF receptor associated factor 2)
- IL1B (interleukin 1 beta)
- MMP9 (matrix metallopeptidase 9)
- CCL2 (C-C motif chemokine ligand 2)
- CCL12
- NFKBIA (NFKB inhibitor alpha)
- IL6 (interleukin 6)
- TRAF3 (TNF receptor associated factor 3)
- TRAF1 (TNF receptor associated factor 1)
- PTGS2 (prostaglandin-endoperoxide synthase 2)
- TNF (tumor necrosis factor)

Gene list: PMC8055291 F5
Study: PMC8055291
